# membrane raft (GO:0045121)

Organism: Caenorhabditis elegans
Source: WormEnrichr library GO Cellular Component AutoRIF
Set type: genes linked to the term through PubMed papers that mention both

Genes (9):
- glr-1 (Glutamate receptor 1)
- kin-1 (cAMP-dependent protein kinase catalytic subunit)
- kin-2 (cAMP-dependent protein kinase regulatory subunit)
- mec-2 (Band 7 domain-containing protein;Mechanosensory protein 2)
- osm-3 (Osmotic avoidance abnormal protein 3)
- osm-6 (Intraflagellar transport protein 52 C-terminal domain-containing protein)
- ptl-1 (Microtubule-associated protein)
- unc-1 (Band 7 domain-containing protein;Protein unc-1)
- unc-11 (Phosphatidylinositol-binding clathrin assembly protein unc-11)
